# positive regulation of retrograde protein transport, ER to cytosol

Organism: Drosophila melanogaster
Source: Gene Ontology annotations
Aspect: biological process
Evidence codes: IEA electronic annotation

Any process that activates or increases the frequency, rate or extent of retrograde protein transport, ER to cytosol.

Genes annotated directly (1):
- Edem1 (ER degradation enhancer, mannosidase alpha-like 1): involved in, IEA

Identifier: GO:1904154
Synonyms: positive regulation of protein dislocation from ER; positive regulation of protein retrotranslocation from ER; positive regulation of retrograde protein transport, endoplasmic reticulum to cytosol; up regulation of protein dislocation from ER; up regulation of retrograde protein transport, endoplasmic reticulum to cytosol; up regulation of retrograde protein transport, ER to cytosol
Parent terms: is a positive regulation of protein transport; is a regulation of retrograde protein transport, ER to cytosol
Regulates: positively regulates retrograde protein transport, ER to cytosol
